Interleukin-15 signaling
Homo sapiens, miEAA, miRPathDB Reactome mature

microRNAs (8):
- hsa-miR-1178-3p
- hsa-miR-124-3p
- hsa-miR-148a-3p
- hsa-miR-200a-3p
- hsa-miR-223-3p
- hsa-miR-23b-3p
- hsa-miR-29b-1-5p
- hsa-miR-6834-5p
